# ALPK3 (alpha kinase 3)

Organism: Homo sapiens
Source: KEA3, prePPI library
Content: binding partners predicted by PrePPI

Interacting proteins (171):
ABI3, ABL1, ACTC1, ACVR1, ACVR2B, ADAMTSL1, ALPK2, ALPK3, ARHGEF4, ATM, C2CD3, CADM2, CAP2, CASP3, CASP8, CASQ2, CD200R1L, CD300LD, CD300LG, CD4, CD8A, CD8B2, CDK1, CEACAM16, CEACAM19,
CEACAM21, CHAD, CHADL, CILP2, CNTN2, CRKL, CRTAM, CSRP3, CTNNB1, CXADR, DCC, DSCAM, DSCAML1, DVL3, EGFR, ELAVL1, ENG, EP300, EPHA7, EPHB3, EPOR, ERBB2, ERBB3, ESAM, FBN1,
FGF12, FGF19, FGF2, FGF9, FGFR1, FGFR2, FGFR3, FGFR4, FGFRL1, FLNC, FN1, FNDC5, GRB2, GRK2, HAPLN2, HCLS1, HMCN1, HMCN2, HSP90AA1, HSP90AB1, ICAM2, IGHV1-69, IGHV2-5, IGHV3-48, IGHV3-53,
IGHV3-7, IGKV1-16, IGKV1-17, IGKV1-39, IGKV1D-12, IGKV2D-28, IGKV3-15, IGKV3-20, IGLON5, IGLV1-44, IGLV1-51, IGLV2-11, IGLV2-14, IGLV2-23, IGLV3-1, IGLV3-19, IGLV3-27, IGLV6-57, IGSF22, IGSF8, IL40, INSR, INSRR, IRX4, ITGA4,
JAM3, KALRN, KAZALD1, KCNJ8, KIT, LINGO1, LMNA, LRFN2, LRIG1, LRRC24, LYN, MAP2K5, MAP3K10, MAP3K9, MOSPD3, MUSK, MXRA8, MYBPC2, MYBPC3, MYBPHL, MYC, MYH6, MYH7, MYL3, MYLK2,
MYOM1, MYOM2, MYPN, NCOR2, NEXN, NFASC, NID1, NOTCH1, NRG1, NRG2, PDLIM3, PKD1, PRKDC, RXFP2, RXRA, SCUBE1, SFN, SHH, SMAD2, SMAD3, SMAD7, SMARCD3, SOCS3, SRC, SRF,
STAT1, STAT3, TBCEL, TBX3, TBX5, TCAP, TGFBR3, TIE1, TMIGD1, TNNC1, TNNI3, TPM1, TRAF2, TRAF6, TRIM28, TTN, VCAM1, VEGFA, VEGFB, YWHAE, YWHAG
